Organism: Xenopus tropicalis
Source: Gene Ontology annotations
Aspect: biological process
Evidence codes: IEA electronic annotation; IMP mutant phenotype; ISS sequence or structural similarity

Genes annotated directly (3):
- celsr2 (cadherin EGF LAG seven-pass G-type receptor 2): acts upstream of or within, IEA
- prmt1 (protein arginine methyltransferase 1): acts upstream of or within, ISS
- dot1l (DOT1-like histone H3K79 methyltransferase): involved in, IMP PMID:41776679

GO term: metamorphosis
A biological process in which an animal physically develops after birth or hatching, involving a conspicuous and relatively abrupt change in the animal's form or structure. Examples include the change from tadpole to frog, and the change from larva to adult. An example of this is found in Drosophila melanogaster.
Identifier: GO:0007552
Parent terms: is a multicellular organism development; is a animal gross anatomical part developmental process
